Raltitrexed
Homo sapiens, DSigDB

Evidence: text mining of abstracts

Genes named with it (1):
- TYMS (thymidylate synthetase): PMID 24995339, 23239172, 21999120, 22422354, 24093908, 24281197
